GO0046888 negative regulation of hormone secretion
Mus musculus, miEAA, miRWalk GO mature

microRNAs (8):
- mmu-miR-149-5p
- mmu-miR-425-5p
- mmu-miR-223-3p
- mmu-miR-142a-3p
- mmu-miR-324-3p
- mmu-miR-181a-5p
- mmu-miR-541-5p
- mmu-miR-17-5p
